# PD005615

Organism: Homo sapiens
Source: Probes & Drugs

Targets (5):
- AMPC: biochemical pActivity 4.05
- FBXO3 (F-box protein 3): biochemical pActivity 4.6
- FFP: biochemical pActivity 4.45
- KMT2A (lysine methyltransferase 2A): biochemical pActivity 4.47
- MEN1 (menin 1): biochemical pActivity 4.47
